Relations of Homo sapiens MRPL17 in MSigDB transcription factor motif sets, through Pathway Commons

MRPL17 has its expression controlled by NRF1; POU1F1; SP1; SPI1.